Relations of Homo sapiens C10orf55 in curated interaction databases, through Pathway Commons

C10orf55 interacts with ATXN1 (IntAct/BioGRID) [PMID 32296183]; BOLA2 (BioGRID) [PMID 32296183]; BOLA2B (BioGRID) [PMID 32296183]; COPS5 (IntAct/BioGRID) [PMID 21145461]; CRYBA2 (IntAct/BioGRID) [PMID 32296183]; DTX2 (IntAct/BioGRID) [PMID 32296183]; ERCC4 (IntAct/BioGRID) [PMID 26186194, 28514442, 33961781]; FAM168A (IntAct/BioGRID) [PMID 32296183]; FAM222B (IntAct/BioGRID) [PMID 32296183]; FNDC3B (IntAct/BioGRID) [PMID 32296183]; FOXH1 (IntAct/BioGRID) [PMID 32296183]; GCA (IntAct/BioGRID) [PMID 32296183]; HNF1B (IntAct/BioGRID) [PMID 32296183]; HNRNPF (IntAct/BioGRID) [PMID 32296183]; HSF4 (IntAct/BioGRID) [PMID 32296183]; INCA1 (IntAct/BioGRID) [PMID 32296183]; KRTAP15-1 (IntAct/BioGRID) [PMID 32296183]; KRTAP6-2 (IntAct/BioGRID) [PMID 32296183]; LENG8 (IntAct/BioGRID) [PMID 32296183]; LIMS3 (BioGRID) [PMID 32296183]; LIMS4 (IntAct/BioGRID) [PMID 32296183]; MBLAC1 (BioGRID) [PMID 32296183]; MGAT5B (BioGRID) [PMID 32296183]; MYOZ3 (IntAct/BioGRID) [PMID 32296183]; NRF1 (IntAct/BioGRID) [PMID 32296183].
C10orf55 interacts with NXF1 (IntAct/BioGRID) [PMID 32296183]; OTX1 (IntAct/BioGRID) [PMID 32296183]; PFDN5 (IntAct/BioGRID) [PMID 32296183]; PITX1 (IntAct/BioGRID) [PMID 32296183]; PLEKHB1 (IntAct/BioGRID) [PMID 32296183]; PLSCR3 (IntAct/BioGRID) [PMID 32296183]; POGZ (IntAct/BioGRID) [PMID 32296183]; PRR20A (BioGRID) [PMID 32296183]; PRR20B (BioGRID) [PMID 32296183]; PRR20C (BioGRID) [PMID 32296183]; PRR20D (IntAct/BioGRID) [PMID 32296183]; PRR20E (BioGRID) [PMID 32296183]; RAMAC (IntAct/BioGRID) [PMID 32296183]; RBM24 (IntAct/BioGRID) [PMID 32296183]; RBM47 (IntAct/BioGRID) [PMID 32296183]; RBPMS (IntAct/BioGRID) [PMID 32296183]; RBPMS2 (IntAct/BioGRID) [PMID 32296183]; ROR2 (IntAct/BioGRID) [PMID 32296183]; SAXO4 (IntAct/BioGRID) [PMID 32296183]; SHPK (BioGRID) [PMID 26186194]; SMUG1 (IntAct/BioGRID) [PMID 32296183]; SNRPB (IntAct/BioGRID) [PMID 32296183]; SOHLH1 (IntAct/BioGRID) [PMID 32296183]; SOX10 (IntAct/BioGRID) [PMID 32296183]; TBX6 (IntAct/BioGRID) [PMID 32296183].
C10orf55 interacts with TENT5B (IntAct/BioGRID) [PMID 32296183]; TENT5D (IntAct/BioGRID) [PMID 32296183]; TIAL1 (IntAct/BioGRID) [PMID 32296183]; TLE5 (IntAct/BioGRID) [PMID 32296183]; TP53BP1 (IntAct/BioGRID) [PMID 32296183]; UBAP2 (IntAct/BioGRID) [PMID 32296183]; UFSP1 (IntAct/BioGRID) [PMID 32296183]; VENTX (IntAct/BioGRID) [PMID 32296183]; VEZF1 (IntAct/BioGRID) [PMID 32296183]; WWOX (IntAct/BioGRID) [PMID 32296183]; YPEL3 (BioGRID) [PMID 32296183]; ZC3H10 (IntAct/BioGRID) [PMID 32296183]; ZNF76 (IntAct/BioGRID) [PMID 32296183].